Organism: Caenorhabditis elegans
Source: Alliance of Genome Resources disease annotations
Evidence codes: IEA electronic annotation

Associated genes (2):
- tat-5 (Phospholipid-transporting ATPase;putative phospholipid-transporting ATPase tat-5): implicated via orthology, IEA based on ATP9A (Hsa), Atp9a (Mmu)
- tat-6 (Phospholipid-transporting ATPase): implicated via orthology, IEA based on ATP9A (Hsa), Atp9a (Mmu)

Disease: neurodevelopmental disorder with poor growth and behavioral abnormalities
An autosomal recessive intellectual developmental disorder that is characterized by global developmental delay, moderately to severely impaired intellectual development, often with absent speech, and behavioral abnormalities, including hyperactivity, short attention span, and ADHD and that has material basis in homozygous or compound heterozygous mutation in the ATP9A gene on chromosome 20q13.
Identifier: DOID:0081444
Synonyms: NEDGBA
Parent terms: is a autosomal recessive intellectual developmental disorder; is a Growth Disorders
